# peroxisomal membrane (GO:0005778)

Organism: Saccharomyces cerevisiae
Source: YeastEnrichr library GO Cellular Component 2018
Set type: genes annotated to a Gene Ontology cellular component

Genes (22):
PEX8, PEX13, PEX2, PEX1, HMG2, PEX17, MSP1, PEX25, PEX28, INP1, PEX9, PEX3, HMG1, PEX29, PEX27, PCS60, PEX11, PEX19, PEX14, PEX10, PEX6, PEX5
